# Spastic paraplegia

Organism: Homo sapiens
Source: Human Phenotype Ontology gene annotations

Complete loss of the ability to move the lower limbs accompanied by spasticity of the lower limbs.

Genes with this phenotype in their diseases (110):
- ABCD1 (ATP binding cassette subfamily D member 1): adrenoleukodystrophy (OMIM:300100)
- ABHD16A (abhydrolase domain containing 16A, phospholipase): spastic paraplegia 86, autosomal recessive (OMIM:619735, 4/4)
- AIFM1 (apoptosis inducing factor mitochondria associated 1): Leukoencephalopathy-spondyloepimetaphyseal dysplasia syndrome (ORPHA:83629, frequent)
- ALDH18A1 (aldehyde dehydrogenase 18 family member A1): autosomal recessive complex spastic paraplegia type 9B (OMIM:616586, 6/6); hereditary spastic paraplegia 9A (OMIM:601162)
- ALDH3A2 (aldehyde dehydrogenase 3 family member A2): Sjögren-Larsson syndrome (ORPHA:816, occasional)
- ALS2 (alsin Rho guanine nucleotide exchange factor ALS2): Infantile-onset ascending hereditary spastic paralysis (ORPHA:293168, very frequent); infantile-onset ascending hereditary spastic paralysis (OMIM:607225, 15/15)
- AMFR (autocrine motility factor receptor): spastic paraplegia 89, autosomal recessive (OMIM:620379, 20/20)
- AMPD2 (adenosine monophosphate deaminase 2): hereditary spastic paraplegia 63 (OMIM:615686)
- AP4B1 (adaptor related protein complex 4 subunit beta 1): hereditary spastic paraplegia 47 (OMIM:614066)
- AP4E1 (adaptor related protein complex 4 subunit epsilon 1): hereditary spastic paraplegia 51 (OMIM:613744)
- AP4S1 (adaptor related protein complex 4 subunit sigma 1): hereditary spastic paraplegia 52 (OMIM:614067)
- AP5Z1 (adaptor related protein complex 5 subunit zeta 1): hereditary spastic paraplegia 48 (OMIM:613647, 2/2)
- ARL6IP1 (ARL6 interacting reticulophagy regulator 1): hereditary spastic paraplegia 61 (OMIM:615685)
- ASCC3 (activating signal cointegrator 1 complex subunit 3): intellectual developmental disorder, autosomal recessive 81 (OMIM:620700, 1/11)
- ATL1 (atlastin GTPase 1): hereditary spastic paraplegia 3A (OMIM:182600)
- ATP13A2 (ATPase cation transporting 13A2): Kufor-Rakeb syndrome (OMIM:606693); autosomal recessive spastic paraplegia type 78 (OMIM:617225)
- ATP5F1A (ATP synthase F1 subunit alpha): Isolated ATP synthase deficiency (ORPHA:254913, occasional)
- ATP5F1D (ATP synthase F1 subunit delta): Isolated ATP synthase deficiency (ORPHA:254913, occasional)
- ATP5F1E (ATP synthase F1 subunit epsilon): Isolated ATP synthase deficiency (ORPHA:254913, occasional)
- ATP5MC3 (ATP synthase membrane subunit c locus 3): dystonia, early-onset, and/or spastic paraplegia (OMIM:619681)
- ATP5MK (ATP synthase membrane subunit k): Isolated ATP synthase deficiency (ORPHA:254913, occasional)
- ATP5PO (ATP synthase peripheral stalk subunit OSCP): Isolated ATP synthase deficiency (ORPHA:254913, occasional)
- ATPAF2 (ATP synthase mitochondrial F1 complex assembly factor 2): Isolated ATP synthase deficiency (ORPHA:254913, occasional)
- ATRX (ATRX chromatin remodeler): X-linked alpha-thalassemia-intellectual disability syndrome (ORPHA:847, occasional)
- B4GALNT1 (beta-1,4-N-acetyl-galactosaminyltransferase 1): hereditary spastic paraplegia 26 (OMIM:609195)
- BSCL2 (BSCL2 lipid droplet biogenesis associated, seipin): hereditary spastic paraplegia 17 (OMIM:270685, 1/1)
- C19orf12 (chromosome 19 open reading frame 12): hereditary spastic paraplegia 43 (OMIM:615043)
- CACNA1D (calcium voltage-gated channel subunit alpha1 D): Primary hyperaldosteronism-seizures-neurological abnormalities syndrome (ORPHA:369929, frequent)
- CAPN1 (calpain 1): autosomal recessive spastic paraplegia type 76 (OMIM:616907, 7/8)
- CCT5 (chaperonin containing TCP1 subunit 5): Mutilating hereditary sensory neuropathy with spastic paraplegia (ORPHA:139578, very frequent); hereditary sensory and autonomic neuropathy with spastic paraplegia (OMIM:256840)
- CPT1C (carnitine palmitoyltransferase 1C): hereditary spastic paraplegia 73 (OMIM:616282, 6/6)
- CYP2U1 (cytochrome P450 family 2 subfamily U member 1): hereditary spastic paraplegia 56 (OMIM:615030); Autosomal recessive spastic paraplegia type 56 (ORPHA:320411, occasional)
- CYP7B1 (cytochrome P450 family 7 subfamily B member 1): Autosomal recessive spastic paraplegia type 5A (ORPHA:100986, very frequent); hereditary spastic paraplegia 5A (OMIM:270800)
- DDHD1 (DDHD domain containing 1): hereditary spastic paraplegia 28 (OMIM:609340, 1/3)
- DDHD2 (DDHD domain containing 2): hereditary spastic paraplegia 54 (OMIM:615033, 12/12); Autosomal recessive spastic paraplegia type 54 (ORPHA:320380, very frequent)
- DNM1L (dynamin 1L): Autosomal dominant optic atrophy, classic form (ORPHA:98673, very rare)
- DSTYK (dual serine/threonine and tyrosine protein kinase): hereditary spastic paraplegia 23 (OMIM:270750, 4/4); Autosomal recessive spastic paraplegia type 23 (ORPHA:101003, frequent)
- ELOVL1 (ELOVL fatty acid elongase 1): ichthyotic keratoderma, spasticity, hypomyelination, and dysmorphic facial features (OMIM:618527, 2/2)
- ENTPD1 (ectonucleoside triphosphate diphosphohydrolase 1): hereditary spastic paraplegia 64 (OMIM:615683, 4/4)
- ERLIN2 (ER lipid raft associated 2): spastic paraplegia 18b, autosomal recessive (OMIM:611225)
- FA2H (fatty acid 2-hydroxylase): hereditary spastic paraplegia 35 (OMIM:612319); Autosomal recessive spastic paraplegia type 35 (ORPHA:171629, very frequent)
- FARS2 (phenylalanyl-tRNA synthetase 2, mitochondrial): hereditary spastic paraplegia 77 (OMIM:617046, 4/4)
- FLVCR1 (FLVCR choline and heme transporter 1): neurodevelopmental disorder with microcephaly, absent speech, and hypotonia (OMIM:621060, 1/1)
- GAN (gigaxonin): giant axonal neuropathy 1 (OMIM:256850)
- GBA1 (glucosylceramidase beta 1): Gaucher disease-ophthalmoplegia-cardiovascular calcification syndrome (ORPHA:2072, occasional)
- GBA2 (glucosylceramidase beta 2): hereditary spastic paraplegia 46 (OMIM:614409, 5/5)
- GBE1 (1,4-alpha-glucan branching enzyme 1): adult polyglucosan body disease (OMIM:263570, 7/7)
- GJC2 (gap junction protein gamma 2): hereditary spastic paraplegia 44 (OMIM:613206, 3/3)
- GPT2 (glutamic--pyruvic transaminase 2): Postnatal microcephaly-infantile hypotonia-spastic diplegia-dysarthria-intellectual disability syndrome (ORPHA:477673, frequent)
- HPDL (4-hydroxyphenylpyruvate dioxygenase like): neurodevelopmental disorder with progressive spasticity and brain white matter abnormalities (OMIM:619026, 12/12); spastic paraplegia 83, autosomal recessive (OMIM:619027, 5/5)
- HSPD1 (heat shock protein family D (Hsp60) member 1): hereditary spastic paraplegia 13 (OMIM:605280); Autosomal dominant spastic paraplegia type 13 (ORPHA:100994, very frequent); leukodystrophy, hypomyelinating, 4 (OMIM:612233, 10/10)
- IBA57 (iron-sulfur cluster assembly factor IBA57): hereditary spastic paraplegia 74 (OMIM:616451)
- INTS8 (integrator complex subunit 8): neurodevelopmental disorder with cerebellar hypoplasia and spasticity (OMIM:618572, 3/3)
- KIDINS220 (kinase D interacting substrate 220): spastic paraplegia, intellectual disability, nystagmus, and obesity (OMIM:617296, 3/3)
- KIF1A (kinesin family member 1A): spastic paraplegia 30A, autosomal dominant (OMIM:610357)
- KIF5A (kinesin family member 5A): hereditary spastic paraplegia 10 (OMIM:604187)
- KLC2 (kinesin light chain 2): spastic paraplegia, optic atropy, and neuropathy (OMIM:609541)
- L1CAM (L1 cell adhesion molecule): X-linked complicated spastic paraplegia type 1 (ORPHA:306617, very frequent); MASA syndrome (OMIM:303350); X-linked hydrocephalus with stenosis of the aqueduct of Sylvius (OMIM:307000, 2/5); 1 more
- LAMB1 (laminin subunit beta 1): cobblestone lissencephaly without muscular or ocular involvement (OMIM:615191)
- LYST (lysosomal trafficking regulator): Chédiak-Higashi syndrome (ORPHA:167, occasional)
- MAG (myelin associated glycoprotein): Autosomal recessive spastic paraplegia type 75 (ORPHA:459056, very frequent)
- MAN2B1 (mannosidase alpha class 2B member 1): Alpha-mannosidosis, infantile form (ORPHA:309282, occasional)
- MECP2 (methyl-CpG binding protein 2): X-linked intellectual disability-psychosis-macroorchidism syndrome (OMIM:300055, 2/2)
- MT-ATP6 (mitochondrially encoded ATP synthase 6): Isolated ATP synthase deficiency (ORPHA:254913, occasional)
- MT-ATP8 (mitochondrially encoded ATP synthase 8): Isolated ATP synthase deficiency (ORPHA:254913, occasional)
- MTRFR (mitochondrial translation release factor in rescue): hereditary spastic paraplegia 55 (OMIM:615035, 2/2)
- NFU1 (NFU1 iron-sulfur cluster scaffold): hereditary spastic paraplegia 93 (OMIM:620938, 2/2)
- NIPA1 (NIPA magnesium transporter 1): Autosomal dominant spastic paraplegia type 6 (ORPHA:100988, very frequent); hereditary spastic paraplegia 6 (OMIM:600363)
- NT5C2 (5'-nucleotidase, cytosolic II): Autosomal recessive spastic paraplegia type 45 (ORPHA:320396, very frequent); hereditary spastic paraplegia 45 (OMIM:613162, 9/9)
- OPA1 (OPA1 mitochondrial dynamin like GTPase): Autosomal dominant optic atrophy, classic form (ORPHA:98673, very rare); Autosomal dominant optic atrophy plus syndrome (ORPHA:1215, occasional)
- PAX3 (paired box 3): Waardenburg syndrome type 3 (ORPHA:896, occasional); Waardenburg syndrome type 3 (OMIM:148820)
- PDHX (pyruvate dehydrogenase complex component X): pyruvate dehydrogenase E3-binding protein deficiency (OMIM:245349)
- PEX3 (peroxisomal biogenesis factor 3): peroxisome biogenesis disorder 10B (OMIM:617370, 1/1)
- PI4KA (phosphatidylinositol 4-kinase alpha): hereditary spastic paraplegia 84 (OMIM:619621, 2/2)
- PLP1 (proteolipid protein 1): Pelizaeus-Merzbacher spectrum disorder (OMIM:312080, 1/1); hereditary spastic paraplegia 2 (OMIM:312920)
- PNPLA6 (patatin like domain 6, lysophospholipase): Autosomal recessive spastic paraplegia type 39 (ORPHA:139480, frequent); Oliver-McFarlane syndrome (OMIM:275400, 1/6); Laurence-Moon syndrome (OMIM:245800)
- PPIB (peptidylprolyl isomerase B): Autosomal dominant optic atrophy, classic form (ORPHA:98673, very rare)
- RAP1GDS1 (Rap1 GTPase-GDP dissociation stimulator 1): Alfadhel syndrome (OMIM:620655, 1/1)
- REEP1 (receptor accessory protein 1): hereditary spastic paraplegia 31 (OMIM:610250)
- REEP2 (receptor accessory protein 2): hereditary spastic paraplegia 72 (OMIM:615625)
- RNASEH2B (ribonuclease H2 subunit B): Aicardi-Goutieres syndrome 2 (OMIM:610181, occasional)
- RNF170 (ring finger protein 170): spastic paraplegia 85, autosomal recessive (OMIM:619686)
- RNF220 (ring finger protein 220): leukodystrophy, hypomyelinating, 23, with ataxia, deafness, liver dysfunction, and dilated cardiomyopathy (OMIM:619688, 9/9)
- RPS6KC1 (ribosomal protein S6 kinase C1): neurodevelopmental disorder with spasticity, thin corpus callosum, and decreased brain white matter (OMIM:621460, 5/11)
- RTN2 (reticulon 2): hereditary spastic paraplegia 12 (OMIM:604805)
- SETX (senataxin): Amyotrophic lateral sclerosis type 4 (ORPHA:357043, occasional)
- SLC16A2 (solute carrier family 16 member 2): Allan-Herndon-Dudley syndrome (OMIM:300523)
- SLC25A15 (solute carrier family 25 member 15): Hyperornithinemia-hyperammonemia-homocitrullinuria syndrome (ORPHA:415, frequent); ornithine translocase deficiency (OMIM:238970, 2/2)
- SLC2A1 (solute carrier family 2 member 1): dystonia 9 (OMIM:601042); Hereditary cryohydrocytosis with reduced stomatin (ORPHA:168577, occasional); Paroxysmal dystonic choreathetosis with episodic ataxia and spasticity (ORPHA:53583, frequent)
- SLC33A1 (solute carrier family 33 member 1): hereditary spastic paraplegia 42 (OMIM:612539)
- SPART (spartin): Troyer syndrome (OMIM:275900, 2/2)
- SPAST (spastin): hereditary spastic paraplegia 4 (OMIM:182601)
- SPG11 (SPG11 vesicle trafficking associated, spatacsin): hereditary spastic paraplegia 11 (OMIM:604360)
- SPG21 (SPG21 abhydrolase domain containing, maspardin): mast syndrome (OMIM:248900)
- SPG7 (SPG7 matrix AAA peptidase subunit, paraplegin): hereditary spastic paraplegia 7 (OMIM:607259)
- SPTAN1 (spectrin alpha, non-erythrocytic 1): spastic paraplegia 91, autosomal dominant, with or without cerebellar ataxia (OMIM:620538, 21/28)
- STXBP1 (syntaxin binding protein 1): developmental and epileptic encephalopathy, 4 (OMIM:612164)
- TECPR2 (tectonin beta-propeller repeat containing 2): hereditary spastic paraplegia 49 (OMIM:615031)
- TFG (trafficking from ER to golgi regulator): Autosomal recessive spastic paraplegia type 57 (ORPHA:431329, very frequent); hereditary spastic paraplegia 57 (OMIM:615658, 2/2)
- TOE1 (target of EGR1, exonuclease): pontocerebellar hypoplasia type 7 (OMIM:614969)
- UBAP1 (ubiquitin associated protein 1): spastic paraplegia 80, autosomal dominant (OMIM:618418)
- UCHL1 (ubiquitin C-terminal hydrolase L1): early-onset progressive neurodegeneration-blindness-ataxia-spasticity syndrome (OMIM:615491)
- USP8 (ubiquitin specific peptidase 8): Autosomal recessive spastic paraplegia type 59 (ORPHA:401795, very frequent)
- VAMP1 (vesicle associated membrane protein 1): spastic ataxia 1 (OMIM:108600); Autosomal dominant spastic ataxia type 1 (ORPHA:251282, frequent)
- VCP (valosin containing protein): Spastic paraplegia-Paget disease of bone syndrome (ORPHA:329475, obligate)
- VPS37A (VPS37A subunit of ESCRT-I): hereditary spastic paraplegia 53 (OMIM:614898)
- WASHC5 (WASH complex subunit 5): hereditary spastic paraplegia 8 (OMIM:603563, 10/10)
- WDR45B (WD repeat domain 45B): neurodevelopmental disorder with spastic quadriplegia and brain abnormalities with or without seizures (OMIM:617977, 6/6)
- WDR48 (WD repeat domain 48): Autosomal recessive spastic paraplegia type 60 (ORPHA:401800, frequent)
- ZFYVE26 (zinc finger FYVE-type containing 26): hereditary spastic paraplegia 15 (OMIM:270700); Kjellin syndrome (ORPHA:100996, frequent)

Genes in whose patients this phenotype was looked for and not seen (1):
- ABCA12 (ATP binding cassette subfamily A member 12): autosomal recessive congenital ichthyosis 4A (OMIM:601277, 0/8)

Further genes annotated to more specific terms (12):
- ARSI (arylsulfatase family member I)
- SELENOI (selenoprotein I)
- RAB3GAP2 (RAB3 GTPase activating non-catalytic protein subunit 2)
- FLRT1 (fibronectin leucine rich transmembrane protein 1)
- KPNA3 (karyopherin subunit alpha 3)
- AP4M1 (adaptor related protein complex 4 subunit mu 1)
- PGAP1 (post-GPI attachment to proteins inositol deacylase 1)
- MARS1 (methionyl-tRNA synthetase 1)
- KY (kyphoscoliosis peptidase)
- KDM5C (lysine demethylase 5C)
- ZFR (zinc finger RNA binding protein)
- HACE1 (HECT domain and ankyrin repeat containing E3 ubiquitin protein ligase 1)

Identifier: HP:0001258
Synonyms: Spastic paraplegia, lower limb
Parent terms: is a Lower limb spasticity; is a Paraplegia
Child terms with annotated genes: Progressive spastic paraplegia (33)
